# methylenetetrahydrofolate dehydrogenase (NAD+) activity

Organism: Macaca mulatta
Source: Gene Ontology annotations
Aspect: molecular function
Evidence codes: IBA biological aspect of ancestor; IEA electronic annotation

Catalysis of the reaction: (6R)-5,10-methylene-5,6,7,8-tetrahydrofolate + NAD+ = (6R)-5,10-methenyltetrahydrofolate + NADH.

Genes annotated directly (2):
- MTHFD2 (methylenetetrahydrofolate dehydrogenase (NADP+ dependent) 2, methenyltetrahydrofolate cyclohydrolase): enables, IBA; IEA
- MTHFD2L (methylenetetrahydrofolate dehydrogenase (NADP+ dependent) 2 like): enables, IBA; IEA

Identifier: GO:0004487
Parent terms: is a oxidoreductase activity, acting on the CH-NH group of donors, NAD or NADP as acceptor
